# ATF3 (activating transcription factor 3) (part 8 of 8)

Organism: Homo sapiens
Source: GTRD 20.06
Method: at least one ChIP-seq meta-cluster of the factor in the promoter, -1000 to +100 bp from the transcription start site

Bound genes, continued:
SBK2, RSBN1, ATG4D, AC022400.2, MASP2, BBS2, RIOX2, AIDA, KRABD4, UBALD1, ETS1, C9, ENSG00000231184, SBDS, ACAA1, NDUFS7, CDKN3, SLC25A5-AS1, ENSG00000233933, H4C13, TM4SF19-AS1, ENSG00000276690, TMEM64, TTLL10, ERCC6,
A2M-AS1, LAGE3, LAX1, UQCC2, AL354919.1, TEX12, MEX3A, OSM, TNFRSF10B, ENSG00000283143, C1orf198, ABCF2, SIGLECL1, DPM2, NBAS, TIPRL, TUFMP1, ENSG00000235563, TOR2A, UGGT2, POLG-DT, ENSG00000273259, VEGFB, CCDC178, TMEM72-AS1,
ENSG00000279422, CASP10, TRIM59-IFT80, ZFP1, COL4A6, NPNT, ENSG00000226912, PPIAP76, ENSG00000227925, COTL1, CYP2R1, HAUS5, ENSG00000240761, PSMF1, ELK4, ENSG00000228917, ENSG00000224040, SPRY1, HPRT1, DDX21, CRISP2, AKAP3, CCDC25, COG2, GAPDHP74,
ZNF319, TMEM43, ENSG00000232212, H2AC13, ENSG00000258623, SYT14, FBXO44, ARAP1-AS2, B4GALNT3, GCNT3, IMMP1L, CAVIN2, AL158151.4, NSG2, DNAJA2, ENSG00000272693, ENSG00000267312, FBXO15, ALKBH3-AS1, LINC03143, IL6, ACTR10, FAM227A, NRG2, GNG10,
LOC124903037, CIMIP2C, BTAF1, LINC02068, SACM1L, AL357127.1, STK33, AC084082.1, ABCA7, EHHADH, DEF8, CYP26B1, UBAC2-AS1, OR51B5, KEAP1, EMD, IGLV3-19, BICD1, LOC124900291, SOCS4, SDCCAG8, CHERP, F5, FAM174A, AC021678.2,
LOC124904535, MINK1, CDHR3, ATPAF2, ENSG00000275084, INO80B-WBP1, ASB7, ENSG00000111850, LRIG3-DT, ENSG00000227634, LINC02596, RN7SKP123, TECTA, MYO1B-AS1, MIR1207, MPV17, THBS3, ENSG00000220884, HELZ, YBX1P7, ENSG00000233352, NDFIP2, ENSG00000180071, ZNF704, MUS81,
TRAV13-2, ENSG00000233487, IMPG1, SMARCC2, SRD5A3-AS1, HNF1A, HIGD2B, ARPC3, NAP1L4, SAT1-DT, TMEM131, TBC1D23, LINC01159, MAT2A, STK25, AL732314.6, LBX2, MBOAT2, TM4SF4, ENSG00000264538, WDR20, KIN, PITX3, RNU12, RBM7,
ENSG00000196741, ENSG00000229715, AC012574.1, ENSG00000229016, LIN52, PTCRA, TP73, CASZ1, BAZ2B, ANXA5, RN7SL606P, AC040934.1, SLC35F6, CCT2, YAP1, AP1S3, ENSG00000249345, ENSG00000283245, PHF19, MXRA8, CCT3, Z93241.1, WNT3, ENTPD1-AS1, AL390961.1,
TOP2A, AC092117.1, SH3RF3, ZNF70, NEMP1, ENSG00000234721, ZNF561-AS1, SCAI, ENSG00000279029, SLC25A40, FAM169BP, NSD1, OR5BQ1P, SHMT2, ENSG00000259238, GPD1, HDLBP, AC040170.1, KANSL1L, ZSCAN25, RAB22A, XXYLT1, LOC112267969, TMEM232, MTRF1L,
CHID1, C4BPB, BRWD1, AC078962.1, DNAJA3, TIGD7, H4C2, MRPL11, PPP2R2A, TCEAL2, BLTP3B-DT, PEX5L-AS2, PTMA, ANK1, ITLN2, CPNE1, AC106744.1, LINC01909, ENSG00000205312, AL513314.2, ENSG00000229749, FLRT2-AS1, OXR1, LOC124906348, RAB11FIP5,
TOM1, SBNO1, MCM9, IFT27, TMEM86B, PWWP3A, IRAK2, SMPDL3A, ENSG00000236807, FGD1, AC020656.1, VIPR1, AL807757.2, MTMR10, ENSG00000279610, ANO6, ZNF770, KLF2-DT, ZNF324, RHOT2, LINC01235, USP3, ENSG00000253966, TMEM203, TRPM2,
FUCA2, GRM7, ACSL6, GPR17, MAP3K13, RCN2, ENSG00000254286, ENSG00000232187, TMEM243, MISP3, MIR3611, MAST4, PPP2R1B, ANGPTL1, GSTK1, POLA2, TGIF2, ENSG00000283234, ST3GAL3, NKX2-6, GPI, SELENOW, REL-DT, HARBI1, LHX9,
EVI5, MIMS2, RAB11FIP3, TBCB, LOC105370645, SLC36A1, AC007250.1, PLOD3, EFCAB6-DT, AC051619.8, HADHA, EMC3, LINC02108, ENSG00000233038, WSB1, MAMDC2-AS1, GMNN, AC124861.1, CEP72, SHC3, FLOT2, ZNF213, RBM19, RPS17P7, TMC6,
DCP1A, SHOC2, DOT1L, AP4E1, ELAPOR1, ENSG00000271086, FAM25A, IRF2, STAMBPL1, HSPA4, ENSG00000255144, RNU6-951P, TENT5A, AC006483.2, ENSG00000225302, SPATA13, NAB1, WDHD1, RN7SKP210, DCAF8, MPND, ENSG00000258993, MYOG, SIN3A, HRG,
ENSG00000225935, ENSG00000204685, KIF12, SORL1-AS1, CBLL1, TAMALIN, ENSG00000196951, ENSG00000260338, MARCHF11, CASTOR1, MIR3912, AC068944.1, ENSG00000260806, UCHL1, EN2, KDELR3, ACAD8, ATAD1, ENSG00000260742, LOC105372725, FZD6, ENSG00000270332, DZIP1, AC019130.1, AP000640.1,
AL513122.2, URGCP-MRPS24, SLC22A16, PTPN11, SNORD46, TRAK1, HAUS7, MIR34AHG, RNPC3-DT, AC087664.1, PSKH1, MIR4252, STIM1-AS1, SNORD114-1, AC139149.1, P3H1, PRAME-AS, UNC13A, MIR618, PRKD3, ABITRAM, ENSG00000230091, ENSG00000242602, ADD3-AS1, ENSG00000271099,
OGT, ENSG00000282413, FUT3, TMBIM6, SNAP23, PDCD2, STPG4, AC015917.2, APMAP, PSAPL1, TXNL1, HSPBP1, LINC02259, RHOB, AC079447.1, LOC388282, ZNF782, RNVU1-27, MINDY4, ROBO1, HUWE1, ZFPM1, SPATA33, P4HA2, CRYZL1,
ENSG00000242953, ENSG00000273340, ENSG00000259242, ENSG00000137843, ZNF408, LOC122526780, METTL3, RAB11B-AS1, KATNB1, AC007991.2, ENSG00000216412, IRF2-DT, CHKB, CORO2B, ENSG00000213539, TPGS1, C19orf81, EDEM2, CRMP1, CCND2, FAM221B, RNA5SP423, ENSG00000272931, BBIP1, CU104787.1,
FGG, PACS2, LINC03025, OMA1, PRDX3, ENSG00000241907, TRGV5, USP21, ENSG00000248916, RGL2, MMP11, SYNE3-AS1, ENSG00000224887, TUBB8P1, EPM2A-DT, PRKAB1-AS1, GINS1, ENSG00000275400, ENSG00000235064, COPA, MCPH1, PFDN5, AFMID, SOX5, CD44,
BRMS1, PUF60, AC008992.1, LOC100652967, CLEC1A, SAMM50, SECISBP2L, C8orf76, CFAP58, PRMT5, ADHFE1, RPS2P34, RAD21L1, ACTR1B, GINM1, DPY19L1, WDR38, FAR2P2, SEPTIN1, SARS2, NPR2, EIF2S3B, MILIP, CACNB4, IBA57,
ENSG00000265451, H2AZ1, DEPDC1-AS1, CAPN13, MIR1302-3, MATN3, LRRC24, C6orf132, GALNT8, MIR203A, LOC105371773, AL109945.1, DNAI7, SERHL, FAM167A, TGM5, ZFPL1, PPIC, NALCN-AS1, EMSY-DT, ZNF345, SLC2A5, ENSG00000279781, ARID5B, GOLT1B,
C9orf85, SH3GL3, MED18, ALDH1A3-AS1, ERN2, UBA1, LOC124900305, STN1, KPNB1-DT, TMPRSS11E, SLC30A4, YWHAB, ZNF853, STOM, RPS2P10, ENSG00000225422, AC147067.1, CSTF2, LOC107985532, NUP62, ENSG00000254887, ENSG00000243024, CNTRL, ENSG00000281641, TRIDDENT,
SH2D2A, RNU6-826P, TMSB10, ZNF112, CCDC86, CAPN3, ANKRD1, UTP15, RPL7P30, TEX10, NIT2, CARNMT1, ENSG00000272822, AP2B1, ENSG00000230739, ENSG00000178130, LOC105372705, SRRM2, CDK2AP1, VPS36, GALR2, PCID2, DGKZ, ZNF280C, AC134682.1,
SRD5A1, TNNI3, DHRS7, MIR1245B, IGFBP1, VEZF1, NSD3, THAP6, ENSG00000259867, RBM11, SMPD4, ACAD11, ENSG00000237004, NGEF, LINC00989, CDK11B, SPATA6L, DSP-AS1, PLXNA4, AL353651.1, LINC02018, H3P20, ENSG00000228430, AC091564.5, PIGK,
SLC10A5, APOB, B4GALT4, SYDE2, NRSN1, ZNF83, CPSF3, IFNL4, MED6, BLTP1, DNAJC14, NAMPTP1, KHDRBS1, ENSG00000260475, ENSG00000234279, ENSG00000277563, IL12B, FADS2, OXGR1, AP003068.3, RNU11, SCUBE3, ENSG00000198948, ENSG00000258011, RNF14,
LOC101927413, TMEM9B, OARD1, NMNAT1, SNAP25, OGFRL1, ENSG00000224367, AC022916.1, AKAP10, GK5, ZFAT, AC005486.1, ENSG00000250938, NRG4, LINC02716, ENSG00000263627, AC211476.2, ENSG00000279144, CCDC83, ENSG00000229666, ENSG00000251250, NUP160, AHSA2P, ORC2, ENSG00000227725,
ENSG00000215165, BEND4, FGF14-AS2, ZNF781, NUDCD2, CYP39A1, ZNF487, ENSG00000251011, RNU6-165P, NREP-AS1, DDIT3, PYROXD2, RBPJ, NR2F2-AS1, LSM2, LPCAT3, AL158835.2, MT-TH, ARHGAP18, MISP, AL109923.1, ZNRF3-AS1, SCN1B, NAT10, KIDINS220,
CALCR, ASAP1, ADIRF, ITPRID2, PAX5, LOC102724087, UBE2N, ENSG00000269139, TOMM70, NR4A2, TJAP1, CHMP7, PTOV1P1, SCUBE1-AS1, TREM1, DTNBP1, RNU5A-5P, VDAC3, PARP12, PPP2R5E, PSMD8, SLC52A3, CFAP45, ENSG00000251003, ELMO1,
MTHFD2L, MFSD12, ADCY4, CBX6, PMPCA, SHC4, SARAF, AC128709.1, MTNAP1, LAMTOR1, ABLIM2, KIF20A, RIOK3, STRN, SETX, MIR587, ENSG00000239332, ENSG00000272921, UNK, SEMA3D, ENSG00000277112, GTF2I, POLH, ENSG00000231467, JAK2,
ENSG00000215154, EXOSC8P1, NUDT3, MRPL16, RN7SL736P, METTL22, APOLTP, PGLS, TIMM44, ZNF497, RBM42, NR5A2, CASTOR2, PRKRA, ENSG00000253677, UBE3B, ENSG00000170919, SEC31B, TMEM132A, DSN1, DESI2, AC100830.2, VPS18, ARL8B, KLHL41,
AC093512.1, CD164, MOB3C, GPR137, COG5, GABPB2, RRP1, AKAP1, HCP5, SNRNP200, RUSC1-AS1, FAUP4, HLA-DPB1, PIK3CB, GBA1, SLC25A46, ENSG00000234352, DPYSL3, LTBP1, FZD3, USP44, AARS2, C1orf35, CFH, SOS1,
FAM32A, GMPR, KRT18P31, RPP38-DT, NSMCE3, SERPINH1, RBMS3-AS3, RAB23, TMPO-AS1, ENSG00000245750, FRG1HP, HAGLR, AC084871.1, SLC35A2, AC012531.1, AC092675.1, BASP1-AS1, GATA1, CIRBP, THAP11, AC245052.1, COL24A1, AC115102.1, ENSG00000237637, ENSG00000271466,
ENSG00000234323, SLC51B, ACOT13, HDHD2, RASGEF1A, ANGPTL2, HTR4, ENSG00000277828, CLCN2, PSMB7, LINC01827, TTL, NOVA1, ZNF343, OLFML2B, MRPL17, FGF18, TESK2, EPB41L1, RPL17, ZNF511, EXOC7, FXYD1, RPL23AP77, BRD2,
HOXD1, GRAMD2B, ENSG00000233723, C1RL, KLHL21, PSIP1, ENSG00000276496, KSR1, ENSG00000253242, ADCY7, SPRED3, PLCE1, C8orf44, TYSND1, LOC124902076, RAPGEF6, RBP1, TAP1, MELK, CSPP1, SLAMF9, MIR4435-2, TEX38, TMEM265, ENSG00000225264,
AL353801.3, SON, ERAP2, TOMM20L, ANKRD42, AC005323.1, TFE3, ENSG00000273432, NDUFB10, ENSG00000248538, CEACAM16, MAMLD1, ENSG00000105793, TARS3, NIFK-AS1, SSUH2, HJURP, STK35, OR10S1, UBASH3A, SPO11, SSMEM1, ENSG00000183308, PTPRJ, MEMO1P4,
CAT, ENSG00000275017, KIRREL3-AS3, ENSG00000237601, ANKRD62, CYTH2, IRF3, AC005618.2, SLC48A1, HPR, LFNG, SEPTIN10, CDH23, PYURF, VASN, TLX1, PLPPR5, ZNF571, SLC25A39P2, C12orf43, ENSG00000234383, ENSG00000278388, VPS37A, KMT5AP3, FH,
SLC20A2, TENM3, FBH1, SERINC3, ENSG00000270814, E2F1, TRAV17, AC106886.3, RNU2-32P, RPL7, CSNK1D, PSKH2, SEC63, RNU6-7, CRLF2, ARRDC1-AS1, PSMC3IP, ENSG00000251550, RNA5SP40, BRIX1, TMEM40, RN7SL743P, CRADD, ISY1-RAB43, KCNT2,
COL16A1, AC099509.2, CCDC88A, WDR91, NCALD, AC127002.2, RBM22, HAS2, FSAF1, CNN2, ENSG00000182109, TACC1, NPW, CT75, TWIST2, FASN, ENSG00000279591, AC016027.3, EEF1A1P23, PDPR, COPS8-DT, SGIP1, EPB41L3, TRIM24, KIAA1143,
ENSG00000280057, GRINA, MIR6133, NFKBIB, ENSG00000279227, ANKRA2, AP006587.1, PLEKHG7, NPHP1, USP13, ENSG00000244301, ENSG00000256906, ENSG00000259380, LCORL, PHETA1, NR4A3, UBE2L6, GPLD1, AL137802.1, NPRL2, LINC01779, KNSTRN, NINL, NTRAS, SNORD114-16,
SYN3, GDPD4, KLK6, DNAH9, LINC01179, ANAPC1, IQCH-AS1, CACNB1, RNU6-1110P, PRKCE, ENSG00000235790, ENSG00000255663, ENSG00000182347, OXNAD1, ZWILCH, ENSG00000260797, PTPN23-DT, ENSG00000267980, LOC124900430, IFT20, RAD50, IMPA2, LMF2, ENSG00000214546, DDX11-AS1,
PTPRB, AC079313.2, GNAI3, ITPKB, ERGIC2, PPFIA3, HYKK, OTUD6B, LINC00472, RPL6, ZMYND11, TMCO2, MRPL4, LSM12, ENSG00000267385, H2BC10, ZMYND15, PCNA, ROBO3, RCOR3, CSNK1G3, LINC00853, NOG, KLHDC4, HOMEZ,
ENSG00000267245, SMIM13, RNVU1-23, ENSG00000269516, AC115989.1, PPARG, UQCC3, LOC107985020, ENSG00000253338, LOC101928796, FPGT-TNNI3K, ENSG00000274874, HMCES, NIN, DHRS3, AC015563.2, ENSG00000249359, PITPNM3, ARHGEF3, COX17, ING1, MORC2, PCSK7, KDM5C, ARHGEF19-AS1,
POLR2K, MAB21L2, ENSG00000270607, RAB5C, ENSG00000241932, TMEM52, TMEM183AP1, AC144450.1, ENSG00000283529, RGS16, AC106745.1, DAGLB, HK2-DT, MIR4522, ENSG00000230866, MIR1255A, ENSG00000279136, AC007570.1, LTBP4, PRDM12, MIRLET7IHG, HOXB7, ANLN, FBLN7, HRAS,
MCL1, PRKG1, MBD1, PSMD3, SUPT20H, LRRC75B, METTL27, LYPD6, ABHD3, RNA5SP441, ZNF354A, AGMO, PRMT3, AC007283.1, TUFM, SPEF2, RND1, AL049794.2, MIR193B, PEX7, FBXO36, ZBTB44-DT, LMCD1, TRIM35, TFEB,
AC092140.1, UTRN, LOC101927993, KRT222, ZNF266, RNF121, ALS2, C6orf47, AC103724.3, AL049569.1, PRDM15, NR2E3, CEBPB-AS1, LOC101929609, ENSG00000224093, ENSG00000281126, CCDC82, PKD2L2, SLC44A1, HM13-AS1, MIR193BHG, MED8, COBL, TTLL2, BACE1,
KCTD11, ENSG00000225446, E2F8, C7orf57, GFI1, AL110292.1, PCAT19, ACVR1C, RNU2-2, PXMP4, SUPT5H, USP6NL-AS1, DNMT3B, MTFR1, PCDH10-DT, TET2, MELTF, MKRN2OS, RPL10P2, DRC3, LOC105371574, SDC4, SHLD2, AKAP17A, CTDSP2,
AGFG1, FBXL7, LEMD2, AC087623.2, ENSG00000227775, GAPVD1, A1BG, PCNP, ATP8B4, HSD17B2, NELFA, GRM4, HHEX, FER1L5, COX5B, AC016405.2, SPRYD7, SNX27, MT1F, CLCN6, AC069213.1, ENSG00000223734, GSKIP, RAPGEF4, TM2D3,
TUBA3FP, LINC01531, BBX, AL513320.1, PSMB3P1, NDUFA6, LAMC2, C2CD4D, SULF1, RN7SKP196, LOC400622, ATP6V0E2, HDHD3, RPL32, MRPL50, ENSG00000227959, GARIN5A, ENSG00000235058, GPR137C, ABHD16A, RETREG1, MINCR, ENSG00000235020, PRSS47P, AC013451.2,
ZNF438, AP002761.4, ENSG00000246560, LRRC15, NPY1R, PDGFRB, TEX9, IL34, ITSN2, CSRP1, PTGER2, GVQW3, INPP5K, NAA35, SLC7A5, ENSG00000249129, ADAP2, ENSG00000271437, BAZ1B, RBPMS-AS1, AC108448.1, EHD4, ENSG00000259217, TEX2, GTF2IP1,
ZNF90, SLC35H1, FAM219A, PEX3, ARNT, ARVCF, CCDC149, AP001180.2, RPL23AP66, AC005394.1, LOC100287808, PML, CYCS, ENSG00000260170, RNU6-1003P, DNAAF4, C19orf33, C10orf90, NRGN, GALNS, MIR5093, PAIP2B, NPAS4, SEMA4D, USP27X-DT,
AL354861.2, GPR146, TIGIT, Z92544.2, LAP3P2, DCAF12, ZNF207, GABARAPL2, PDLIM2, MME, FAM131B-AS2, ENSG00000225813, CHD8, ENSG00000229511, TMEM14C, EP400P1, RPS27AP5, MAPK8, SUCLA2-AS1, ACCS, CIZ1, ENSG00000267321, AL161785.3, SKP2, IQGAP2,
H3-4, RNU6-237P, SNRNP48, CACNA1B, LURAP1L-AS1, AL160291.1, PTPRZ1, EFNA5, FAM138E, LGALS8, LMX1A, TRAM1, USP6NL, DNAAF1, LOC105379311, SNORD13, CATSPER2P1, NOAZFP, ENSG00000229782, SLC34A2, RCHY1, ENSG00000142539, TDO2, EEF1A2, CCDC87,
PPP1R42, PRDM5, ENSG00000269859, PGM2, ULK1, PARL, YRDCP1, RDH12, AC142472.1, SFXN5, VPS4A, DBF4, ENSG00000273297, SENP3, ENSG00000269749, LARP7, ENSG00000255234, C15orf40, LINC00921, MIR375, COX6B1, ENSG00000204429, ATXN7L3B, RNVU1-14, GEM,
TLCD2, KCNMB3, FLYWCH1, ENSG00000270849, LINC02985, NBPF12, NAPEPLD, RAB5IF, THAP10, CEBPZ, MRPL38, ZNF383, ZNF224, ENSG00000231747, AC130343.2, RAB33B, AC011815.2, F11-AS1, RAB7B, PTK7, AC010198.1, TNFSF13B, AL390760.1, NDC80, LINC01291,
ENSG00000224337, AC006116.9, ZBED8L, PARGP1, ENSG00000279040, WTIP, LOC100129422, ASXL3, TMEM128, C6orf141, AC002401.4, ZNF763, AL392172.1, KIF2A, ENSG00000227835, MRPL1, AP001107.5, STXBP5, CYYR1-AS1, DDHD2, HSPH1, IFT43, PLSCR3, ASIC2, SLC25A29,
CENPH, ROPN1L, CD81-AS1, RBBP8, RPS20, PDLIM7, GPRC5A, SNX2, AP001596.1, BRAF, ZNF470, TTYH2, IVNS1ABP, COPB1, ZBTB12, FRY, HES6, NHSL3, CLTB, CAP1, GTF3C1, AIP, EXOC1, TIMP3, KRT223P,
ENSG00000262879, SLC2A4RG, AC003043.1, SOX30, L3MBTL1, SLC39A11, ZSCAN12, ACSF2, CYP4F33P, ZBTB20-AS4, PRR12, MRC2, ENSG00000278586, PRSS2, AC019254.1, MKRN1, AL354892.1, DHRS4L2, CIDECP1, BNC1, L2HGDH, ENSG00000234193, ENSG00000227212, ENSG00000235303, TAOK2,
UPF1, ENSG00000218617, STX4, LOC124905134, YOD1, USP38-DT, EPOR, Z82214.1, RIMS4, MICB, GRM2, AL158817.1, LUM, DCAF13, TNNT1, NLRX1, ENSG00000258539, ENSG00000267591, LRATD2, ENSG00000228174, ENSG00000248092, VPS35L, RAPGEF5, RPL26P28, FAM99B,
LAMB2, TNNC2, STX5-DT, BTG3, ENSG00000277653, RAB30-DT, UBA2, SCRN3, ZNF787, EIF5AP2, HOMER2, LOC124901990, KBTBD4, ZDHHC11, ENSG00000239392, DNAAF19, LAP3, KCNQ3, DUBR, PSEN1, ALOX12B, TMEM107, BCLAF1, DMGDH, CCDC13-AS2,
RNF122, HNRNPA3, FCSK, DCHS1, INTS8, ZNF580, CTTN, ACSL5, ENSG00000277357, CALCB, CARHSP1, SLC17A3, ENSG00000238266, ARAP2, RNASEH2C, DENND3, NPAS2, AC005332.1, ZNF77, CROCCP3, SNCA, PRKCSH, TERC, CDCA8, ENSG00000269547,
AC008443.4, MIR5197, SSR4P1, ENSG00000277782, HOXA11-AS, ENSG00000276755, PRORSD1P, ENSG00000232848, SAR1B, LMF1-AS1, LOC101927495, PAPPA, H2AJ, ADRA1B, DHX32, ENSG00000205534, KDM5A, FGL1, AC008608.2, MRPL55, EI24, PNPLA8, ENSG00000255585, DGKA, PYDC1,
TRABD-AS1, DSTNP2, TCEAL4, ARHGAP11A, DENND5B-AS1, MSANTD4, HOXA10-HOXA9, GLRA3, MIRLET7I, MYORG, NAA60, TESMIN, C16orf86, Z99572.1, CDC40, SPATA20, RPS15AP23, MEDAG, LOC100533852, ZNF791, PLD6, ENSG00000224086, ENSG00000233868, CHCHD4, ACACB,
TTLL11, ENSG00000239828, CRLS1, RGL3, RNU6-20P, ENSG00000269519, HMGB3P29, ARG2, PDIA5, AC007950.2, ENSG00000279601, SPRR3, B4GALNT2, AL031593.1, RANBP3-DT, APEX1, HLTF, CYRIB, HSD17B10, ENSG00000271443, RNU6-929P, HINFP, DUS2, SDHD, PRELID3BP5,
KRT18P65, PHF20, ACVRL1, ENSG00000253552, AC004832.5, RABIF, GGCX, TMEM147, FAABTP, UBASH3B, AC091588.1, ENSG00000230918, NT5C3AP1, AP000692.2, CRTC1, AC093627.7, WWC1, SYNE1-AS1, LEPROTL1, DPH7, AC243571.2, ENSG00000259641, PAK1, TUBB2A, MACC1-AS1,
AL021878.2, EBF3, SGTA, FBXL12, LYPLAL1, MAPK4, ATP6V1B2, PLEKHA1, RPS6KA2, LOC107986277, KPNA4, LAMTOR2, HLA-DMB, ENSG00000257767, STKLD1, KCTD6, NOA1, NAGA, FSTL3, THUMPD1, TTC23, RPRD2, AC084018.1, SNAPC2, AL359878.1,
AC007686.3, RAPGEF1, CERS6, ELOVL2-AS1, LOC100288637, CELF4, LRP2, ENSG00000223899, MIR7160, LRRC8A, ENSG00000251112, ZNF579, BTG2-DT, BLOC1S2, ENSG00000259784, MFAP4, ENSG00000267340, LDHC, ST8SIA6-AS1, ENSG00000280129, IL7, C9orf78, AL354919.2, AHDC1, ZNF655,
RNU6-406P, PDIA3, CA5BP1, MLST8, TMEM45A, MIR3189, ENSG00000279257, LINC01399, SCO2, HSPA2, LARP4B, PITPNM2, CR1, LOC124900268, RAB5B, ENSG00000280285, ENSG00000224911, RAD51C, WNT5A, SRR, NETO1, DLL3, ENSG00000230400, ATG13, ANGPTL4,
UTP23, ENSG00000259319, ENSG00000228952, ENSG00000254893, KPNA6, MGAT5B, TRAF3IP2, PLAGL2, RRM2B, NOTCH1, ENSG00000271284, ALG10, WDR89, TUBA4B, AC093249.2, RAP2C-AS1, LINC01812, ZNF318, PITPNA-AS1, IL32, LPIN2, AC005696.1, BCAS4, AC021188.1, NOL9,
RPLP0P2, GRK3, OSGIN1, MRPL14, ENSG00000169093, PI4KA, AC011466.1, LOC729532, ROCK1, GBP3, UTS2B, ENSG00000228252, USP27X, GZMB, MACIR, ENSG00000272523, KCNA1, CNBP, SPATC1L, HCCS-DT, ENSG00000253603, ARHGEF9, AC074212.1, FAM86C2P, GPSM2,
RNU6-800P, ENSG00000226981, BAP1, PCDH9, ERBIN, PCNX4, LINC01011, LINC00940, GNRHR2, ENSG00000251148, AC008060.4, ENSG00000277119, DLEC1, ENSG00000260443, DCAF15, C10orf95, AL359237.1, MMRN2, TMEM87A, SMPD2, ZNF845, ENSG00000213120, LARGE2, VAPB, SMIM10L1,
ECE2, SOHLH2, CYB5D1, RP9, KRT23, ENOX1, ENPP6, B4GAT1-DT, ENSG00000272081, ENSG00000265008, ENSG00000234569, ABHD10, ENSG00000230621, GNB4, AL139246.5, PEX19, LINC02243, MAP4, OSBP2, ENPEP, SCARB1, MTUS1, ENSG00000267642, SCAF1, ENSG00000214111,
PPP1R11, STX5, NCBP2, COMMD3, AURKA, CHGA, VCF1, ENSG00000256028, AC064834.1, ENSG00000250771, ENSG00000254733, ATP9B, ZFP36L1, RPL39L, F11R, ENSG00000236333, ENSG00000278922, CLEC14A, ENSG00000279599, MAP3K10, SNORA50D, OSBP, ATP2B1-AS1, PAF1, MEIS2,
LINC00857, TWF1, TBCK, DMAP1, NAA50P2, PIGX, SH3TC1, CA4, ENSG00000261147, ZNF148, RNF7, HMGB1P50, ENSG00000237775, AGGF1, APOBEC3G, ENSG00000235497, ENSG00000227203, ZNF606, LINC01637, LOC105375924, AC105415.1, CD83, EIF5A, ENSG00000279407, FABP3,
ZNF205, BICRAL, CRTC2, COPZ1, ARL2, ALDOA, EFTUD2, KRABD1, BMS1P4, STK16, AC012313.9, RPL31P2, MIR549A, SRRM2-AS1, RPL7AP26, MAGEB2, NAA40, MRPL39, SLC43A3, DUSP19, AL358933.1, ENSG00000280367, PIAS1, NFE2L2, DLG1-AS1,
VPS45, AP001269.4, ENSG00000280200, YBX2, CPTP, ADAMTS15, FSBP, APBA3, GDI2, ENSG00000232259, AC091962.1, S1PR1, AC037486.1, PHYH, GMNC, SIX2, AL121578.3, LRAT, UBP1, PHF13, ENSG00000227245, TBC1D2B, BCKDHA, AC118755.2, CSRP1-AS1,
XYLT1, TAGLN2, PCSK9, CASKIN2, DGKE, CNTNAP5, ENSG00000213770, TNFRSF12A, CHST14, SAP30L, ACAP3, GUF1, AL035691.1, CSRP3, AGO3, FNDC1, TBC1D26, SCCPDH, ATG10, ZNF833P, SLC37A1, AC009560.1, EXTL1, PDZD7, AL080276.2,
LINC01465, CFLAR, USP24, DYNC1LI1, CDIPTOSP, RPP38, MSL3P1, ENSG00000279021, ENSG00000260735, ENSG00000277427, C7orf25, DCDC2, AC104836.1, PLPBP, PSMC2, TWSG1, QTMAN, ENSG00000168852, PGGT1B, ZNF362, ENSG00000268364, TBPL2, ENSG00000231525, BICD2, LONP1,
FAM111A-DT, DYM, ENSG00000228791, CAP2, SLC71A3P, MCOLN1, CTSD, DNAJB1, CDH24, UVRAG, APIP, ITCH, ETV3, SUDS3, RNU4-41P, ARRB2, CCDC68, ENSG00000248740, ASB5, STAU2-AS1, ANKMY2, INHA, DNAH7, LRIG2, ENSG00000259821,
ASB6, HOXB3, TINCR, BCL2L11, P2RY2, MT-CO1, HSPBAP1, CNN3, ENSG00000236591, MICU3, PPP1R14A, ZNF611, PIAS2, MAPKAPK3, AC019349.1, ENSG00000064489, WWC2-AS2, MZF1, NSUN2, RNU6-580P, ARPP19, LINC02052, GJB1, NRL, DHX9,
RNY1P10, ENSG00000253669, AL049775.2, ENSG00000250629, SLC39A3, SERPINF2, RAB27B, CDO1, PSME2P3, TAT-AS1, ENSG00000244541, PRUNE1, SCEL, INPP4A, RRM1, ENSG00000250316, AK3, DENR, ENSG00000251151, SLC17A5, SSRP1, PGLS-DT, NUCLEOLIN, ENSG00000255339, ENSG00000141858,
ENSG00000261471, MYL12B, LCLAT1, NFKBID, JUP, ENSG00000259108, NCAM2, RPUSD1, DGAT1, AC011450.1, USP39, SEC62, ANKRD27, SPMAP2L, DPP9, PDLIM4, GPX2, AL049780.2, MIR6784, ZFP3-DT, AL355472.3, CCNB3, ENSG00000221031, CELF3, NDUFA10,
ENSG00000255581, AC090360.1, DARS1, RAB28, LINC01206, GYG1, ENSG00000230647, TUBB8P7, TMEM109, ENSG00000280132, ATM, CCDC162P, APEX2, ENSG00000227491, CYTH4, DNAJB3, NEDD4, MIR1538, MIR1225, ZC3H8, AL356859.1, ZNF100, CNIH3-AS2, POP4, SPACA5,
CWC25, TEDC1, GOLGA6L2, ZGRF1, ENSG00000213434, PAAF1, CDC42, AC007637.1, GPS2P2, ENSG00000266256, ENSG00000272104, AL109954.2, ATG2A, NSUN6, ADAMTSL5, ALKBH8, TDRP, GAPDH, SNORD70, FAM171A2, MIR3659HG, ZNF861P, FOCAD, NACC1, VRK1,
AL121761.1, NUDC, ENSG00000283253, FGF22, POLR3K, LOC100420864, TTC24, CIMAP3, LOH12CR2, AL162386.2, CEMIP2, ENSG00000243302, PDXK, LOC730338, PDHA1, ACTR3B, RNVU1-4, RAB9A, PITRM1, LRR1, TEX41, ZNF410, SNORD114-24, HROB, SLC39A4,
BLOC1S1, SLC1A3, DNASE2B, MIR4634, AC092142.2, TPD52L2, ASCL5, ZNF692, WDR44, PURA, SYCE1L, AC010997.3, NREP, OSBPL3, GINS2, RPGRIP1, CNP, AC025287.2, HOXA9, RILP, SNAP91, ZNF333, SNHG18, BRINP2, LINC02265,
EPN1, ZFP3, SRGAP3, DAP3, SLC2A9-AS1, MAF, AGK-DT, AC008734.2, PAMR1, LOC347097, CORO1A, MARVELD3, EXOC8, AGBL4, LNPEP, LINC01511, LINC01359, CRELD1, RHOBTB2-AS1, SAP18, SLC26A11, LOC105372295, ENSG00000249240, TMCC3, MAN1A2,
LINC02241, RASA4, RGS10, CDC25A, APLF, ENSG00000261215, PYCR2, PRAG1, ENSG00000240875, PWWP2A, MYL9, MIR4676, AGGF1P9, CCDC24, TMCO6, GUCD1, AC092119.3, ARHGAP1, KRTAP5-7, ACOX3, SHROOM4, ENSG00000273734, ENSG00000258636, ZNF281, MCM8-AS1,
LYSET, HDAC11-AS1, IAPP, CCDC28A-AS1, COQ10B, POLB, AL033381.2, TAF1, MLC1, TSEN15, TEX30, ACYP1, MMP1, RPS27AP6, ATP5IF1, GSTA4, SRP14, ITM2C, ZNF514, KIF27, ENSG00000279879, MARCHF8, REC114, SGF29, ENSG00000233780,
HEXIM2, ENSG00000258568, ARFGAP3, KDM4A, LINC02029, AC020910.5, BCCIP, ZNF670-ZNF695, POLD3, DIXDC1, GGA1, TCP11L1, ZCCHC4, FOXB2, ASIC3, TMEM248, FAM89A, GTSF1L, ENSG00000244879, ENSG00000261420, GINS4, MDS2, LINC01551, SNRPF-DT, NAA38,
SNTB2, SLC17A2, TPI1, IRAK1, REXO4, EPS8L1, CHADL, HNRNPUL2, ZNF292, AL160396.1, BTK, BRD10, ENSG00000215838, GTF3A, ENSG00000267022, AC003986.2, IRF2BPL, EFNA4-EFNA3, UNC119, AP2A1, ANKRD17, ENSG00000255400, DIPK2A, CTSK, TSPOAP1-AS1,
AC015818.2, FAM151B, IGF1, ENSG00000235959, AC005342.1, SIRAL1, DDIAS, KMO, LINC00488, ENSG00000217801, ENSG00000280351, NECAB3, ENSG00000259404, PDE3A, TIMM29, SNHG19, PLA2G12A, LOC124902453, FPGT, EPCAM, AC010336.3, METTL9, RNA5SP96, AC018521.4, STAT4,
HSPA14, PLAUR, AL139424.1, KDM5B, METTL21A, TENM4-AS1, RHOJ, HM13, TP53I13, SNX29P2, AL139384.2, RBM46, PRR29, MMD, CRYBG3, METTL14, AC127024.3, TBC1D4, GFOD2, FPGS, LGALS4, ENSG00000253981, LINC02872, ZBTB11-AS1, SMPD4BP,
SPARC, G6PC1, PPTC7, ATG16L2, MIR4673, TRDMT1, RNF166, MCHR1, GADD45A, G3BP1, ENSG00000225871, SLC12A7, DDX51, ZNF57, ENSG00000223473, SNORA71E, ENSG00000271350, MRPL47, WASF1, RPAP3, TRCG1P, MED12, STX6, ENSG00000231243, MPHOSPH10,
AC068580.1, CFAP69, ZXDC, RFX3, AL731577.2, TM9SF1, CABP1-DT, RPS16P6, GAL, ZNF684, UBOX5-AS1, ADCK2, ATP2B2, HMGN4, RGMA, ARMH1, SPIRE1, TMEM42, FERMT1, ENSG00000235944, CCNQ, ENSG00000273628, SMIM14-DT, AL049747.1, OSBPL5,
APOC4, CLPB, RBM33, IPO5, SLC67A2, RAB19, TMEM200A, F2RL2, MBD3, AL121992.2, ENSG00000213453, PTPRO, LINC01572, ENSG00000267150, DDX47, TXNRD1, CEBPD, COL2A1, TMEM37, HSD17B4, EPN3, DCAF1, FTX, KIF25, MAP7D1,
ENSG00000249237, CABIN1, JCAD, PDCD10, COX6B2, LINC01549, SRI, ENSG00000206549, TLCD1, MARCKSL1, ZNF251, BRD9P1, CLK3, SPATA31G1, LEMD3, TMEM225B, CEP162, AC044849.1, ST14, RAB30, LINC01849, AL031281.2, M1AP, BOD1, ATF3,
AHSG, ATP6AP1-DT, ITGA2B, USP20, ENSG00000215158, ZNF143, PAWR, ENSG00000257818, CDH16, ENSG00000225807, TAF8, ARMC2, AC115618.1, PLEKHA4, OLA1, ENSG00000229498, DIMT1, TMEM230, CFAP73, DNAJC28, ENSG00000264914, ENSG00000182057, NOSIP, CETN3, VAT1,
FGD2, PLCE1-AS2, KLRG1, FGF11, CNOT11, CGGBP1, PPP4R3B, ADAMTS7P4, BZW1-AS1, FBXO32, MROH8, BLZF1, AP004609.1, PSMA5, TMPRSS11F, MIR548AQ, SLC8A3, MMS22L, ENSG00000274259, SLC9A5, PSPC1, TRPM4, CYTIP, RAB35, MAOA,
ZBTB3, LRP11, ENSG00000103472, LOC100420647, STPG2, EPIC1, SEMA6C, GABPA, FA2H, LDB1, AOAH, ATP6AP2, ENSG00000235911, TBR1, ASNSP1, PIGL, BIN2, TSLIG3C, AC024560.1, QNG1, ENSG00000224629, ATP23, LOC644169, LOC124900370, COX6CP5,
RN7SL653P, ENSG00000157306, CDK19, PRSS23, CLIC5, TMEM229B, LINC03099, SERPINE1, MIR762HG, DNAJA2-DT, PIMREG, TULP3, IDS, SLC68A1, AGBL5, RNASEH2B, ZNF426, EPHA4, ZNF350, TTC14-DT, ENSG00000276413, SPESP1, LCMT1-AS1, NEU4, NANOS1,
MED13L, ATP6V1G2-DDX39B, ENSG00000259843, CACYBP, AL691403.2, MAFK, RPLP0P11, BEX5, MAPK6-DT, C5orf47, ENSG00000255139, HSD11B2, PADI2, KRTAP12-3, EMP1, TOR3A, ENSG00000279093, TMCC1, DOCK4, CYFIP2, FYN, SP140, TSLP, PSMA4, FOXN2,
MIS18BP1, LOC124904546, ENSG00000233275, ZNF140, TRNP1, MCUB, ENSG00000196205, AC096736.1, HMBOX1, ADAMTSL3, SMG9
